Prematurely aged appearance
Homo sapiens, Human Phenotype Ontology gene annotations

Identifier: HP:0007495
Synonyms: Precociously senile appearance
Parent terms: is a Generalized abnormality of skin
Child terms with annotated genes: Premature graying of hair (52); Progeroid facial appearance (30); Aged leonine appearance (1); Premature skin wrinkling (74)

Genes with this phenotype in their diseases (73):
- ATRIP (ATR interacting protein): Seckel syndrome (ORPHA:808, very frequent)
- TMEM270 (transmembrane protein 270): Williams syndrome (ORPHA:904, occasional)
- VPS37D (VPS37D subunit of ESCRT-I): Williams syndrome (ORPHA:904, occasional)
- ZMPSTE24 (zinc metallopeptidase STE24): Mandibuloacral dysplasia with type B lipodystrophy (ORPHA:90154, frequent)
- ATM (ATM serine/threonine kinase): Ataxia-telangiectasia (ORPHA:100, very frequent)
- FKBP6 (FKBP prolyl isomerase family member 6 (inactive)): Williams syndrome (ORPHA:904, occasional)
- RAB3GAP1 (RAB3 GTPase activating protein catalytic subunit 1): Cataract-intellectual disability-hypogonadism syndrome (ORPHA:1387, very frequent)
- LMNA (lamin A/C): Atypical Werner syndrome (ORPHA:79474, very frequent); Mandibuloacral dysplasia with type A lipodystrophy (ORPHA:90153, very frequent)
- COL3A1 (collagen type III alpha 1 chain): Vascular Ehlers-Danlos syndrome (ORPHA:286, frequent); Acrogeria (ORPHA:2500, very frequent)
- DBR1 (debranching RNA lariats 1): Trichothiodystrophy (ORPHA:33364, occasional)
- TRAIP (TRAF interacting protein): Seckel syndrome (ORPHA:808, very frequent)
- PCNT (pericentrin): Seckel syndrome (ORPHA:808, very frequent)
- ANTXR1 (ANTXR cell adhesion molecule 1): GAPO syndrome (ORPHA:2067, very frequent)
- RBBP8 (RB binding protein 8, endonuclease): Seckel syndrome (ORPHA:808, very frequent)
- NUP85 (nucleoporin 85): Seckel syndrome (ORPHA:808, very frequent)
- STX1A (syntaxin 1A): Williams syndrome (ORPHA:904, occasional)
- MPLKIP (M-phase specific PLK1 interacting protein): Trichothiodystrophy (ORPHA:33364, occasional)
- NAA10 (N-alpha-acetyltransferase 10, NatA catalytic subunit): Ogden syndrome (OMIM:300855, 1/8)
- PLK4 (polo like kinase 4): Seckel syndrome (ORPHA:808, very frequent)
- CEP63 (centrosomal protein 63): Seckel syndrome (ORPHA:808, very frequent)
- CEP295 (centrosomal protein 295): Seckel syndrome (ORPHA:808, very frequent)
- ATR (ATR checkpoint kinase): Seckel syndrome (ORPHA:808, very frequent)
- RAB3GAP2 (RAB3 GTPase activating non-catalytic protein subunit 2): Cataract-intellectual disability-hypogonadism syndrome (ORPHA:1387, very frequent)
- COL5A1 (collagen type V alpha 1 chain): Classical Ehlers-Danlos syndrome (ORPHA:287, occasional)
- NSMCE2 (NSE2 SUMO ligase component of SMC5/6 complex): Seckel syndrome (ORPHA:808, very frequent)
- ERCC8 (ERCC excision repair 8, CSA ubiquitin ligase complex subunit): Cockayne syndrome type 1 (OMIM:216400)
- CLIP2 (CAP-Gly domain containing linker protein 2): Williams syndrome (ORPHA:904, occasional)
- GTF2I (general transcription factor IIi): Williams syndrome (ORPHA:904, occasional)
- ELN (elastin): Autosomal dominant cutis laxa (ORPHA:90348, frequent); Williams syndrome (ORPHA:904, occasional); cutis laxa, autosomal dominant 1 (OMIM:123700)
- ERCC2 (ERCC excision repair 2, TFIIH core complex helicase subunit): Trichothiodystrophy (ORPHA:33364, occasional); Xeroderma pigmentosum-Cockayne syndrome complex (ORPHA:220295, very frequent)
- NIN (ninein): Seckel syndrome (ORPHA:808, very frequent)
- DNAJC30 (DnaJ heat shock protein family (Hsp40) member C30): Williams syndrome (ORPHA:904, occasional)
- NCF1 (neutrophil cytosolic factor 1): Williams syndrome (ORPHA:904, occasional)
- AEBP1 (AE binding protein 1): Ehlers-Danlos syndrome, classic-like, 2 (OMIM:618000, 2/2)
- BAZ1B (bromodomain adjacent to zinc finger domain 1B): Williams syndrome (ORPHA:904, occasional)
- WRN (WRN RecQ like helicase): Werner syndrome (ORPHA:902, very frequent); Werner syndrome (OMIM:277700, 1/1)
- ERCC3 (ERCC excision repair 3, TFIIH core complex helicase subunit): Trichothiodystrophy (ORPHA:33364, occasional); Xeroderma pigmentosum-Cockayne syndrome complex (ORPHA:220295, very frequent)
- AARS1 (alanyl-tRNA synthetase 1): Trichothiodystrophy (ORPHA:33364, occasional)
- EIF4H (eukaryotic translation initiation factor 4H): Williams syndrome (ORPHA:904, occasional)
- H4C5 (H4 clustered histone 5): Tessadori-Van Haaften neurodevelopmental syndrome 3 (OMIM:619950, 1/17)
- GTF2IRD1 (GTF2I repeat domain containing 1): Williams syndrome (ORPHA:904, occasional)
- GTF2H5 (general transcription factor IIH subunit 5): Trichothiodystrophy (ORPHA:33364, occasional)
- COL5A2 (collagen type V alpha 2 chain): Classical Ehlers-Danlos syndrome (ORPHA:287, occasional)
- BUD23 (BUD23 rRNA methyltransferase and ribosome maturation factor): Williams syndrome (ORPHA:904, occasional)
- CPAP (centrosome assembly and centriole elongation protein): Seckel syndrome (ORPHA:808, very frequent)
- PTDSS1 (phosphatidylserine synthase 1): Lenz-Majewski hyperostotic dysplasia (ORPHA:2658, very frequent)
- CARS1 (cysteinyl-tRNA synthetase 1): Trichothiodystrophy (ORPHA:33364, occasional)
- SLC25A24 (solute carrier family 25 member 24): Fontaine progeroid syndrome (OMIM:612289, 4/4); Progeroid syndrome, Petty type (ORPHA:2963, very frequent)
- LIMK1 (LIM domain kinase 1): Williams syndrome (ORPHA:904, occasional)
- PDGFRB (platelet derived growth factor receptor beta): acroosteolysis-keloid-like lesions-premature aging syndrome (OMIM:601812, 4/4)
- TARS1 (threonyl-tRNA synthetase 1): Trichothiodystrophy (ORPHA:33364, occasional)
- CYP27A1 (cytochrome P450 family 27 subfamily A member 1): Cerebrotendinous xanthomatosis (ORPHA:909, occasional)
- ERCC5 (ERCC excision repair 5, endonuclease): Xeroderma pigmentosum-Cockayne syndrome complex (ORPHA:220295, very frequent)
- METTL27 (methyltransferase like 27): Williams syndrome (ORPHA:904, occasional)
- TBL2 (transducin beta like 2): Williams syndrome (ORPHA:904, occasional)
- GTF2E2 (general transcription factor IIE subunit 2): Trichothiodystrophy (ORPHA:33364, occasional)
- TWIST2 (twist family bHLH transcription factor 2): Focal facial dermal dysplasia type III (ORPHA:1807, very frequent)
- COL1A1 (collagen type I alpha 1 chain): Classical Ehlers-Danlos syndrome (ORPHA:287, occasional)
- CEP152 (centrosomal protein 152): Seckel syndrome (ORPHA:808, very frequent)
- DNA2 (DNA replication helicase/nuclease 2): Seckel syndrome (ORPHA:808, very frequent)
- SLC2A10 (solute carrier family 2 member 10): Arterial tortuosity syndrome (ORPHA:3342, occasional)
- PYCR1 (pyrroline-5-carboxylate reductase 1): Geroderma osteodysplastica (ORPHA:2078, occasional)
- ERCC6 (ERCC excision repair 6, chromatin remodeling factor): Cockayne syndrome type 2 (OMIM:133540)
- POLR3A (RNA polymerase III subunit A): Wiedemann-Rautenstrauch syndrome (OMIM:264090, 7/7)
- RFC2 (replication factor C subunit 2): Williams syndrome (ORPHA:904, occasional)
- CENPE (centromere protein E): Seckel syndrome (ORPHA:808, very frequent)
- GTF2IRD2 (GTF2I repeat domain containing 2): Williams syndrome (ORPHA:904, occasional)
- ALDH18A1 (aldehyde dehydrogenase 18 family member A1): Autosomal dominant cutis laxa (ORPHA:90348, frequent)
- FBLN5 (fibulin 5): Autosomal dominant cutis laxa (ORPHA:90348, frequent)
- GHR (growth hormone receptor): Laron syndrome (ORPHA:633, occasional)
- GORAB (golgin, RAB6 interacting): Geroderma osteodysplastica (ORPHA:2078, occasional)
- ERCC4 (ERCC excision repair 4, endonuclease catalytic subunit): XFE progeroid syndrome (OMIM:610965, 2/2); Xeroderma pigmentosum-Cockayne syndrome complex (ORPHA:220295, very frequent)
- RNF113A (ring finger protein 113A): Trichothiodystrophy (ORPHA:33364, occasional)

Further genes annotated to more specific terms (114):
RECQL4, PIK3R1, NPM1, NEXMIF, B4GALT7, ATP6V1A, EDNRB, EDN3, PSMB8, LIFR, SLC6A1, RIT1, MAP2K1, MDM2, ZNF469, SOX10, TTI1, MRAS, TBL1XR1, MRPS2, SMARCA2, MTX2, SLC2A1, BRCC3, TOR1A,
ALG8, RTEL1, DSE, ABCC6, MED12, RAF1, IKBKG, CTC1, RAB27A, MYO5A, MITF, BANF1, FAS, PLOD1, MAP2K2, ATP6V0A2, EDA, ERCC1, CAV1, EXOSC2, FBN1, PTPN22, DSTYK, POT1, TYMS,
FGFR3, SLC5A6, INSR, ZNF699, STUB1, SPRTN, DKC1, IRF4, LMNB2, RPA1, COG4, NOP10, RECQL, SYNGAP1, C1R, SCN1A, PAX3, PARN, NAF1, LZTR1, CFTR, CSTA, USB1, TINF2, LTBP4,
ATP6V1E1, FGFR2, TGM5, WRAP53, GJB2, ENPP1, COG7, NHP2, BUD13, KRAS, EDAR, KCNJ6, PCNA, STN1, PTPN11, SNAI2, MTAP, TYR, DPP9, TALDO1, BRAF, GJB6, FBXO22, ADAMTS2, COG5,
PTEN, CHD2, TFAP2A, TERT, CHST14, EDARADD, KITLG, AP2M1, HLA-DRB1, ADAMTSL2, ACD, CDH11, MLXIPL, TERC
